Organism: Mus musculus
Source: MSigDB 2026.2.Mm, Mammalian Phenotype Ontology

Members (132):
- Abhd15 (abhydrolase domain containing 15)
- Abhd6 (abhydrolase domain containing 6)
- Acadvl (acyl-Coenzyme A dehydrogenase, very long chain)
- Acot11 (acyl-CoA thioesterase 11)
- Adig (adipogenin)
- Agpat2 (1-acylglycerol-3-phosphate O-acyltransferase 2)
- Akr1b7 (aldo-keto reductase family 1, member B7)
- Akt2 (Akt serine/threonine kinase 2)
- Angptl4 (angiopoietin-like 4)
- Ank2 (ankyrin 2, brain)
- Anxa1 (annexin A1)
- Apmap (adipocyte plasma membrane associated protein)
- Appl1 (adaptor protein, phosphotyrosine interaction, PH domain and leucine zipper containing 1)
- Aqp7 (aquaporin 7)
- Arhgap5 (Rho GTPase activating protein 5)
- Arhgef11 (Rho guanine nucleotide exchange factor 11)
- Azgp1 (alpha-2-glycoprotein 1, zinc)
- Bbs12 (Bardet-Biedl syndrome 12)
- Bscl2 (BSCL2 lipid droplet biogenesis associated, seipin)
- C2cd5 (C2 calcium-dependent domain containing 5)
- C5ar2 (complement component 5a receptor 2)
- Cav1 (caveolin 1, caveolae protein)
- Ccdc7a (coiled-coil domain containing 7A)
- Ccdc92 (coiled-coil domain containing 92)
- Ccny (cyclin Y)
- Cd36 (CD36 molecule)
- Cebpa (CCAAT/enhancer binding protein alpha)
- Cebpb (CCAAT/enhancer binding protein beta)
- Cers6 (ceramide synthase 6)
- Col3a1 (collagen, type III, alpha 1)
- Col5a3 (collagen, type V, alpha 3)
- Coprs (coordinator of PRMT5, differentiation stimulator)
- Crhr2 (corticotropin releasing hormone receptor 2)
- Crtc2 (CREB regulated transcription coactivator 2)
- Crtc3 (CREB regulated transcription coactivator 3)
- Ctf1 (cardiotrophin 1)
- Cyth3 (cytohesin 3)
- Dbi (diazepam binding inhibitor)
- Ddit3 (DNA-damage inducible transcript 3)
- E2f1 (E2F transcription factor 1)
- Ecscr (endothelial cell surface expressed chemotaxis and apoptosis regulator)
- Ehd2 (EH-domain containing 2)
- Eif4ebp1 (eukaryotic translation initiation factor 4E binding protein 1)
- Eprs1 (glutamyl-prolyl-tRNA synthetase 1)
- Esrra (estrogen related receptor, alpha)
- Fabp3 (fatty acid binding protein 3, muscle and heart)
- Fabp5 (fatty acid binding protein 5, epidermal)
- Fam13a (family with sequence similarity 13, member A)
- Ffar3 (free fatty acid receptor 3)
- Ffar4 (free fatty acid receptor 4)
- Fgf21 (fibroblast growth factor 21)
- Foxa3 (forkhead box A3)
- Foxk2 (forkhead box K2)
- Foxo1 (forkhead box O1)
- G0s2 (G0/G1 switch gene 2)
- Gadd45g (growth arrest and DNA-damage-inducible 45 gamma)
- Gatm (glycine amidinotransferase (L-arginine:glycine amidinotransferase))
- Hacd2 (3-hydroxyacyl-CoA dehydratase 2)
- Igf2bp2 (insulin-like growth factor 2 mRNA binding protein 2)
- Ins2 (insulin II)
- Irx3 (Iroquois related homeobox 3)
- Itih5 (inter-alpha-trypsin inhibitor, heavy chain 5)
- Itprid2 (ITPR interacting domain containing 2)
- Jmjd8 (jumonji domain containing 8)
- Kbtbd2 (kelch repeat and BTB (POZ) domain containing 2)
- Kdm3a (lysine (K)-specific demethylase 3A)
- Khdrbs1 (KH domain containing, RNA binding, signal transduction associated 1)
- Lepr (leptin receptor)
- Letmd1 (LETM1 domain containing 1)
- Lgals12 (lectin, galactose binding, soluble 12)
- Lipe (lipase E, hormone sensitive type)
- Lmna (lamin A)
- Lpin1 (lipin 1)
- Mad2l1bp (MAD2L1 binding protein)
- Mark2 (MAP/microtubule affinity regulating kinase 2)
- Mark3 (MAP/microtubule affinity regulating kinase 3)
- Mc4r (melanocortin 4 receptor)
- Mcrip2 (MAPK regulated corepressor interacting protein 2)
- Mir30a (microRNA 30a)
- Mta2 (metastasis-associated gene family, member 2)
- Ncor2 (nuclear receptor co-repressor 2)
- Ninj2 (ninjurin 2)
- Nlrp3 (NLR family, pyrin domain containing 3)
- Npffr2 (neuropeptide FF receptor 2)
- Npy1r (neuropeptide Y receptor Y1)
- Nr1d1 (nuclear receptor subfamily 1, group D, member 1)
- Nr2c2 (nuclear receptor subfamily 2, group C, member 2)
- Oma1 (OMA1 zinc metallopeptidase)
- Opn3 (opsin 3)
- Osmr (oncostatin M receptor)
- Pck1 (phosphoenolpyruvate carboxykinase 1, cytosolic)
- Pik3r1 (phosphoinositide-3-kinase regulatory subunit 1)
- Plaat3 (phospholipase A and acyltransferase 3)
- Plekhn1 (pleckstrin homology domain containing N1)
- Plin1 (perilipin 1)
- Plin2 (perilipin 2)
- Plin3 (perilipin 3)
- Plin5 (perilipin 5)
- Pparg (peroxisome proliferator activated receptor gamma)
- Prdx3 (peroxiredoxin 3)
- Prkag2 (protein kinase, AMP-activated, gamma 2 non-catalytic subunit)
- Prkca (protein kinase C, alpha)
- Prkcq (protein kinase C, theta)
- Prkg1 (protein kinase, cGMP-dependent, type I)
- Prxl2a (peroxiredoxin like 2A)
- Ptgs2 (prostaglandin-endoperoxide synthase 2)
- Ptpn11 (protein tyrosine phosphatase, non-receptor type 11)
- Retnlb (resistin like beta)
- Rhbdf2 (rhomboid 5 homolog 2)
- Ripk1 (receptor (TNFRSF)-interacting serine-threonine kinase 1)
- Sat1 (spermidine/spermine N1-acetyl transferase 1)
- Scara5 (scavenger receptor class A, member 5)
- Selenov (selenoprotein V)
- Serpina3c (serine (or cysteine) peptidase inhibitor, clade A, member 3C)
- Sesn2 (sestrin 2)
- Sik2 (salt inducible kinase 2)
- Slc25a48 (solute carrier family 25, member 48)
- Slc2a4 (solute carrier family 2 (facilitated glucose transporter), member 4)
- Sorbs1 (sorbin and SH3 domain containing 1)
- Steap4 (STEAP family member 4)
- Stra6 (stimulated by retinoic acid gene 6)
- Sugct (succinyl-CoA glutarate-CoA transferase)
- Taf7l (TATA-box binding protein associated factor 7 like)
- Tbc1d4 (TBC1 domain family, member 4)
- Tchp (trichoplein, keratin filament binding)
- Tlr2 (toll-like receptor 2)
- Tlr5 (toll-like receptor 5)
- Tnks2 (tankyrase, TRF1-interacting ankyrin-related ADP-ribose polymerase 2)
- Trarg1 (trafficking regulator of GLUT4 (SLC2A4) 1)
- Trip10 (thyroid hormone receptor interactor 10)
- Trp53 (transformation related protein 53)
- Tsc22d3 (TSC22 domain family, member 3)

Gene list: MP_ABNORMAL_ADIPOSE_TISSUE_PHYSIOLOGY
any functional anomaly of the connective tissue composed of fat cells enmeshed in areolar tissue
Exact source: MP:0005666
